regulation of extracellular matrix disassembly (GO:0010715)
Rattus norvegicus, miEAA, GO Annotations indirect mature

microRNAs (1):
rno-miR-208b-3p
